Organism: Homo sapiens
Source: Enrichr library lncHUB lncRNA Co-Expression
Set type: genes whose expression correlates most with the named gene across public RNA-seq samples
Resource: https://amp.pharm.mssm.edu/lnchub/

Genes (100):
- SLC3A1 (solute carrier family 3 member 1)
- CREB5 (cAMP responsive element binding protein 5)
- CYREN (cell cycle regulator of NHEJ)
- CLTRN (collectrin, amino acid transport regulator)
- CLCN5 (Cl-/H+ antiporter 5)
- PPP2R3A (protein phosphatase 2 regulatory subunit B''alpha)
- BLOC1S5 (biogenesis of lysosomal organelles complex 1 subunit 5)
- TNFSF13 (TNF superfamily member 13)
- PRKAB1 (protein kinase AMP-activated non-catalytic subunit beta 1)
- PAPLN (papilin, proteoglycan like sulfated glycoprotein)
- KCP (kielin cysteine rich BMP regulator)
- GGTLC2 (gamma-glutamyltransferase light chain 2)
- CATIP (ciliogenesis associated TTC17 interacting protein)
- ACMSD (aminocarboxymuconate semialdehyde decarboxylase)
- GLYAT (glycine-N-acyltransferase)
- OCIAD2 (OCIA domain containing 2)
- PREPL (prolyl endopeptidase like)
- TMEM140 (transmembrane protein 140)
- CNDP2 (carnosine dipeptidase 2)
- ITM2B (integral membrane protein 2B)
- ENTREP2 (endosomal transmembrane epsin interactor 2)
- TNFRSF11B (TNF receptor superfamily member 11b)
- GGT1 (gamma-glutamyltransferase 1)
- SLCO4C1 (solute carrier organic anion transporter family member 4C1)
- GALNT11 (polypeptide N-acetylgalactosaminyltransferase 11)
- RBPMS (RNA binding protein, mRNA processing factor)
- CCDC198 (coiled-coil domain containing 198)
- LIAT1 (ligand of ATE1)
- CDH6 (cadherin 6)
- PKD2 (polycystin 2, transient receptor potential cation channel)
- UGT2A3 (UDP glucuronosyltransferase family 2 member A3)
- KIF12 (kinesin family member 12)
- BICC1 (BicC family RNA binding protein 1)
- WDR91 (WD repeat domain 91)
- SLITRK4 (SLIT and NTRK like family member 4)
- SEC14L6 (SEC14 like lipid binding 6)
- SHMT1 (serine hydroxymethyltransferase 1)
- DYNC2LI1 (dynein cytoplasmic 2 light intermediate chain 1)
- HNF1B (HNF1 homeobox B)
- POU3F3 (POU class 3 homeobox 3)
- KANSL1L (KAT8 regulatory NSL complex subunit 1 like)
- SLC17A1 (solute carrier family 17 member 1)
- SPP1 (secreted phosphoprotein 1)
- PTH2R (parathyroid hormone 2 receptor)
- BIVM (basic, immunoglobulin-like variable motif containing)
- PDZK1 (PDZ domain containing 1)
- GALNT14 (polypeptide N-acetylgalactosaminyltransferase 14)
- HOXA3 (homeobox A3)
- PLEKHH2 (pleckstrin homology, MyTH4 and FERM domain containing H2)
- CYS1 (cystin 1)
- SLC22A24 (solute carrier family 22 member 24)
- LRRK2 (leucine rich repeat kinase 2)
- SLC6A13 (solute carrier family 6 member 13)
- PDZK1IP1 (PDZK1 interacting protein 1)
- TNFSF12-TNFSF13 (TNFSF12-TNFSF13 readthrough)
- LRRC75B (leucine rich repeat containing 75B)
- TINAG (tubulointerstitial nephritis antigen)
- MYOM3 (myomesin 3)
- SMTNL2 (smoothelin like 2)
- IMPA2 (inositol monophosphatase 2)
- PAX2 (paired box 2)
- TPK1 (thiamin pyrophosphokinase 1)
- CLDN2 (claudin 2)
- ACSM2A (acyl-CoA synthetase medium chain family member 2A)
- NIT2 (nitrilase family member 2)
- SULT1C4 (sulfotransferase family 1C member 4)
- LAMB1 (laminin subunit beta 1)
- VCAM1 (vascular cell adhesion molecule 1)
- LRRN4 (leucine rich repeat neuronal 4)
- TNFRSF12A (TNF receptor superfamily member 12A)
- TRABD2B (TraB domain containing 2B)
- FLRT3 (fibronectin leucine rich transmembrane protein 3)
- SLC16A4 (solute carrier family 16 member 4)
- TMEM252 (transmembrane protein 252)
- CTSC (cathepsin C)
- AMN (amnion associated transmembrane protein)
- TMEM139 (transmembrane protein 139)
- QRFPR (pyroglutamylated RFamide peptide receptor)
- RIPPLY1 (ripply transcriptional repressor 1)
- FAM149A (family with sequence similarity 149 member A)
- RSPH14 (radial spoke head 14 homolog)
- SPATS2L (spermatogenesis associated serine rich 2 like)
- SLC22A11 (solute carrier family 22 member 11)
- COQ9 (coenzyme Q9)
- FXYD2 (FXYD domain containing ion transport regulator 2)
- CCDC148 (coiled-coil domain containing 148)
- NHERF4 (NHERF family PDZ scaffold protein 4)
- RAB36 (RAB36, member RAS oncogene family)
- CRYZ (crystallin zeta)
- TMEM176A (transmembrane protein 176A)
- SNX29 (sorting nexin 29)
- EVC (EvC ciliary complex subunit 1)
- SPTLC3 (serine palmitoyltransferase long chain base subunit 3)
- SLC2A9 (solute carrier family 2 member 9)
- ITGB8 (integrin subunit beta 8)
- GPRC5C (G protein-coupled receptor class C group 5 member C)
- GLB1L (galactosidase beta 1 like)
- LYG1 (lysozyme g1)
- PKHD1 (PKHD1 ciliary IPT domain containing fibrocystin/polyductin)
- SLC22A2 (solute carrier family 22 member 2)

Gene list: TMEM252-DT
